microRNA set: FRMPD4
Species: Homo sapiens
Database: miEAA, NPInter mature

microRNAs (1):
hsa-miR-185-3p
